Organism: Xenopus laevis
Source: Xenbase phenotype annotations

Genes whose perturbation gives this phenotype (4):
- rab11a.L (RAB11A, member RAS oncogene family L homeolog): morpholino injection PMID:31813796
- gli3.L (GLI family zinc finger 3 L homeolog): morpholino injection PMID:31813796
- gli3.S (GLI family zinc finger 3 S homeolog): morpholino injection PMID:31813796
- rab11a.S (RAB11A, member RAS oncogene family S homeolog): CRISPR PMID:31813796; morpholino injection PMID:31813796

Phenotype: abnormal development of transient tracheoesophageal septum
An abnormal development of the transient tracheoesophageal septum.
Identifier: XPO:0141686
